Pathway: Opioid proenkephalin pathway
Species: Mus musculus
Database: PANTHER Pathway, Enrichment Map gene sets
Identifier: P05915
Note: members projected from human orthologs

Genes (21):
Gnb1, Adcy2, Gnai2, Gng7, Pdyn, Gngt2, Gnai3, Gnb3, Gnb5, Gnb2, Penk, Gng4, Gnai1, Gng10, Oprd1, Adcy7, Gnb4, Gng8, Gng12, Gng2, Gng3
